GO term: 2',3'-cyclic-nucleotide 3'-phosphodiesterase activity
Species: Candida albicans SC5314
Database: Gene Ontology annotations
Description: Catalysis of the reaction: nucleoside 2',3'-cyclic phosphate + H2O = nucleoside 2'-phosphate.
Identifier: GO:0004113
Synonyms: 2',3'-cyclic nucleotide 3'-phosphodiesterase activity
Parent terms: is a cyclic-nucleotide phosphodiesterase activity
Aspect: molecular function
Evidence codes: IBA biological aspect of ancestor

Genes annotated directly (1):
- CAALFM_CR06690CA (2',3'-cyclic-nucleotide 3'-phosphodiesterase): enables, IBA
